Organism: Rattus norvegicus
Source: Gene Ontology annotations
Aspect: biological process
Evidence codes: IBA biological aspect of ancestor

Genes annotated directly (2):
- Tomm20 (translocase of outer mitochondrial membrane 20): involved in, IBA
- Tomm20l (translocase of outer mitochondrial membrane 20 like): involved in, IBA

GO term: tRNA import into mitochondrion
The process in which a tRNA is transported from the cytosol into the mitochondrial matrix.
Identifier: GO:0016031
Synonyms: cytoplasmic tRNA import into mitochondria; cytoplasmic tRNA transport into mitochondrion; cytoplasmic tRNA, mitochondrial import
Parent terms: is a RNA import into mitochondrion; is a tRNA transport
